# Aphakia, congenital primary

Organism: Homo sapiens
Source: DisGeNET, all sources
Class: Congenital Abnormality

Score 0.3 or more (1):
- FOXE3 (forkhead box E3)

Score 0.1 to 0.3 (1):
- PTCH1 (patched 1)

Score below 0.1, mostly text-mined (12):
- CPA1 (carboxypeptidase A1)
- ADK (adenosine kinase)
- ALB (albumin)
- CPA2 (carboxypeptidase A2)
- CPB1 (carboxypeptidase B1)
- IFNG (interferon gamma)
- CYP4F3 (cytochrome P450 family 4 subfamily F member 3)
- PAX6 (paired box 6)
- SOD2 (superoxide dismutase 2)
- TP53 (tumor protein p53)
- NTM (neurotrimin)
- COPD (Pulmonary disease, chronic obstructive, severe early-onset)

UMLS: C1853230
